# Stress response: detoxification: ugt

Organism: Caenorhabditis elegans
Source: WormCat

Genes (69):
- ugt-2 (glucuronosyltransferase)
- ugt-43 (glucuronosyltransferase)
- ugt-51 (glucuronosyltransferase)
- ugt-22 (UDP-glucuronosyltransferase)
- ugt-61 (UDP-glucuronosyltransferase)
- ugt-47 (Putative UDP-glucuronosyltransferase ugt-47)
- ugt-62 (UDP-glucuronosyltransferase)
- ugt-24 (UDP-glucuronosyltransferase)
- ugt-13 (glucuronosyltransferase)
- ugt-32 (glucuronosyltransferase)
- ugt-33 (glucuronosyltransferase)
- ugt-35 (glucuronosyltransferase)
- ugt-37 (glucuronosyltransferase)
- ugt-16 (UDP-glucuronosyltransferase)
- ugt-45 (glucuronosyltransferase)
- ugt-9 (glucuronosyltransferase)
- ugt-58 (Putative UDP-glucuronosyltransferase ugt-58)
- ugt-14 (glucuronosyltransferase)
- ugt-53 (glucuronosyltransferase)
- ugt-59 (glucuronosyltransferase)
- ugt-6 (UDP-glucuronosyltransferase)
- ugt-8 (glucuronosyltransferase)
- ugt-27 (UDP-glucuronosyltransferase)
- ugt-7 (glucuronosyltransferase)
- ugt-17 (glucuronosyltransferase)
- ugt-10 (glucuronosyltransferase)
- ugt-31 (glucuronosyltransferase)
- ugt-64 (glucuronosyltransferase)
- ugt-26 (UDP-glucuronosyltransferase)
- ugt-11 (glucuronosyltransferase)
- ugt-50 (Putative UDP-glucuronosyltransferase ugt-50;UDP-glucuronosyltransferase;glucuronosyltransferase)
- ugt-56 (Putative UDP-glucuronosyltransferase ugt-56)
- ugt-20 (glucuronosyltransferase)
- ugt-29 (glucuronosyltransferase)
- ugt-3 (glucuronosyltransferase)
- ugt-46 (Putative UDP-glucuronosyltransferase ugt-46;glucuronosyltransferase)
- ugt-36 (glucuronosyltransferase)
- ugt-28 (glucuronosyltransferase)
- ugt-12 (glucuronosyltransferase)
- ugt-1 (glucuronosyltransferase)
- ugt-5 (Glucuronosyltransferase;UDP-glucuronosyltransferase)
- F10D2.8 (Glucuronosyltransferase;glucuronosyltransferase)
- Y43D4A.2 (glucuronosyltransferase)
- ugt-67 (glucuronosyltransferase)
- ugt-19 (glucuronosyltransferase)
- ugt-54 (glucuronosyltransferase)
- ugt-21 (UDP-glucuronosyltransferase)
- ugt-65 (NADH dehydrogenase subunit 1;UDP-glucuronosyltransferase)
- ugt-48 (Putative UDP-glucuronosyltransferase ugt-48)
- ugt-15 (UDP-glucuronosyltransferase)
- ugt-66 (UDP-glucuronosyltransferase)
- ugt-63 (glucuronosyltransferase)
- ugt-39 (glucuronosyltransferase)
- ugt-25 (UDP-glucuronosyltransferase)
- ugt-18 (UDP-glucuronosyltransferase)
- ugt-23 (UDP-glucuronosyltransferase)
- ugt-60 (Putative UDP-glucuronosyltransferase ugt-60)
- ugt-4 (UDP-glucuronosyltransferase)
- ugt-41 (glucuronosyltransferase)
- ugt-55 (Putative UDP-glucuronosyltransferase ugt-55)
- ugt-52 (glucuronosyltransferase)
- ugt-30 (UDP-glucuronosyltransferase)
- ugt-44 (glucuronosyltransferase)
- ugt-40 (glucuronosyltransferase)
- ugt-38 (glucuronosyltransferase)
- ugt-34 (glucuronosyltransferase)
- ugt-49 (UDP-glucuronosyltransferase)
- ugt-57 (glucuronosyltransferase)
- ugt-42 (glucuronosyltransferase)
